Organism: Homo sapiens
Source: Harmonizome dataset Reactome Pathways 2014
Set type: pathway

Genes (11):
- CNGA1 (cyclic nucleotide gated channel subunit alpha 1)
- CNGB1 (cyclic nucleotide gated channel subunit beta 1)
- GNAT1 (G protein subunit alpha transducin 1)
- GNB1 (G protein subunit beta 1)
- GNGT1 (G protein subunit gamma transducin 1)
- PDE6A (phosphodiesterase 6A)
- PDE6B (phosphodiesterase 6B)
- PDE6G (phosphodiesterase 6G)
- RHO (rhodopsin)
- SAG (S-antigen visual arrestin)
- SLC24A1 (solute carrier family 24 member 1)

Set: Activation of the phototransduction cascade
Link: http://www.reactome.org/PathwayBrowser/#/R-HSA-2485179
